Organism: Arabidopsis thaliana
Source: Gene Ontology annotations
Aspect: cellular component
Evidence codes: IBA biological aspect of ancestor; IEA electronic annotation

Genes annotated directly: part of, IEA (11):
AT4G07950, NRPE5, AT1G01210, RPB5C, AT3G16680, RPB5D, NRPE7, RPB5E, AT3G49000, NRPD7, NRPB7

Genes annotated directly: part of, IBA (4):
NRPC1, rpoB, rpoC1, rpoC2

Further genes annotated to more specific terms (115):
PTAC12, NERD, NRPB3, TAF11b, TAF12, AT1G61700, TAFII59, ELF7, AT4G21010, AT3G02160, SCA3, PTAC14, NRPB10, NRPB6B, NRPB4, XPB1, RAP74, NRPB2, NRPB9B, TAFII15, CDKD1;3, AT5G62950, NRPD4, AT3G52270, NRPE3B,
NRPD1A, VIP4, TAF7, NRPB8B, AT4G20810, AT3G13940, AT1G31240, ICU2, VIP5, TAF5, RPC14, NRPB1, AT5G23710, NRPB6A, CYCH;1, PRIN2, AT4G30825, AT1G55750, POLA3, NRPB12, NRPC2, CAK4, AT4G20330, NRPA1, PTAC7,
NRPD1B, XPB2, AT1G18340, POLA2, NRPD2B, AT1G07470, NRPB8A, DMS3, NRPB11, PDE312, AT3G12930, AT4G20340, EMB2813, AT4G35685, VIP3, NRPB5, HAF2, HAF01, PTAC6, CDKD1;1, AT3G61420, AT3G31900, ATRPAC42, AT4G17020, AT5G15570,
AT1G62886, PHP, AT3G32330, EER4, TAF4B, AT5G09380, TAF8, AT4G24440, AT5G49530, AT5G59230, AT4G01590, NRPB9A, AT3G32280, TAF2, FSD2, AT5G15700, RDM1, NRPA2, TAFII21, PTAC5, AT3G25940, AT3G28956, MGP3, AT1G75510, CRB,
HSP21, GTF2H2, AT1G06790, TAF4, AT1G12400, DRD1, NRPD2A, TAF11, AT4G25180, AT1G07480, FLN2, AT1G53690, TAF6B, CHR34, ELF8

GO term: DNA-directed RNA polymerase complex
A protein complex that possesses DNA-directed RNA polymerase activity.
Identifier: GO:0000428
Parent terms: is a RNA polymerase complex
Child terms with annotated genes: RNA polymerase IV complex (16); RNA polymerase V complex (25); plastid-encoded plastid RNA polymerase complex (12); RNA polymerase III complex (26); RNA polymerase I complex (17); mitochondrial DNA-directed RNA polymerase complex (3); nuclear DNA-directed RNA polymerase complex (77)
